Organism: Homo sapiens
Source: miEAA, miRPathDB GO Molecular function mature

microRNAs (2):
- hsa-miR-1199-3p
- hsa-miR-182-5p

microRNA set: solute:proton antiporter activity
